CAMKV (CaM kinase like vesicle associated)
Homo sapiens, KEA3, ARCHS4.coexp library

Content: genes co-expressed with the kinase across public RNA-seq samples

Co-expressed genes (300):
HPCA, TMEM151A, AGAP2, KCNT1, PREPL, CADM2, KNDC1, GNAO1, SRCIN1, APLP1, CHD5, KCNJ9, PSD, CLCN4, NCAM1, MAP1B, PDXP, SNCB, SCAMP5, NFASC, B4GAT1, FAIM2, IQSEC2, STMN3, RASGRF1,
RNF112, ABR, OPCML, NAP1L2, GPR162, THRA, KIAA0513, ADAM11, RTN3, TMEM151B, ANK2, CAMK2N1, CREG2, RAPGEF4, SPTBN2, LYNX1, ENTREP2, ASPNAT, SVOP, SV2B, NSG2, CALM1, LRP3, PPP2R2B, LRRC4B,
LHFPL4, TPPP, SLC17A7, PPFIA3, KIF5C, TMEM179, ADGRB1, KCNJ4, PPFIA2, DIRAS2, CELF3, GNG3, DIRAS1, ELFN2, MAPRE3, SLC6A17, SCN3B, RIMS3, HPCAL4, HCN2, MYT1L, GABRD, CALY, APBA2, SLC25A23,
NRXN2, PDE1B, PNMA8A, CAMK2B, FAM163B, RAB3A, CEND1, MAP3K10, KCNA2, PNCK, NYAP1, ASPHD1, PI4KA, GNG7, CRTC1, LGI3, ADD2, CACNG7, GNAL, VAMP2, SEZ6L2, CNKSR2, SNPH, DOK6, RAP1GAP,
PDE2A, PNMA2, DLGAP1, DNM1, ATP9A, CTNND2, IDS, BSN, ATP2B2, RAB6B, PDZD4, FRMPD4, CTNNA2, JPH4, SLC4A3, ADCY1, DYNC1I1, DNAJC6, FBXO41, JPH3, REEP2, TMEM130, IGSF8, SYN1, SEPTIN5,
STXBP1, SLC22A17, KCNH3, ST8SIA3, CA11, PACSIN1, CPLX2, SCN4B, SYNGR1, KIF1B, MAPK8IP3, SPTBN4, MAPT, GABRA5, KLC2, MPPED1, RUNDC3A, CAMKK1, CADM3, BRSK1, PRKCZ, ATCAY, TTC9B, TAGLN3, SCN2B,
KIF5A, PRRT2, ARHGDIG, GRM5, GRIN1, PHF24, NGEF, CLIP3, NCS1, MGAT3, LMTK1, NRGN, ARPP21, SV2A, NPTXR, MAP1A, PRRT1, BRSK2, UNC13A, DLGAP3, GAS7, CRMP1, NSF, SLC12A5, CDK5R1,
PIANP, CNTNAP1, LRTM2, CDK5R2, TMOD2, RBFOX3, CHRNB2, MAPK8IP1, CAMK2A, DOCK3, GABRG2, APBB1, NDRG4, KALRN, MAP2, CTXN1, SPTAN1, EPB41L1, ATP2B3, ADGRL1, CALM3, SYNDIG1L, SEPTIN3, KIF3C, ATP1A3,
CHRM1, AGAP1, SYP, CLSTN3, FBXL16, ENO2, CPLX1, TMEM59L, ARHGEF9, RBFOX1, CELF5, FBXO44, TAFA5, APBA1, CASKIN1, CHST1, SLC8A2, SYNGR3, ELAVL3, ADGRB2, DDN, GRIK5, ANKRD24, KCNQ2, PPP2R2C,
LMTK3, RPH3A, IQSEC3, DLG2, FAM131B, PSD3, MAPK8IP2, KCNN1, PALM, SYT11, NCDN, FAM219A, CORO2B, SYN2, SMIM10L2B, CACNG3, SH3GL2, SCN2A, SULT4A1, TUBB2A, RGS7BP, RTN1, AK5, ARHGEF4, PRKAR1B,
KIF1A, TUBB4A, SLC32A1, CLSTN1, ATP8A2, PHYHIP, LINGO1, ADCY5, UNC5A, STX1A, GDI1, STX1B, VSNL1, B3GAT1, KIAA1549L, GABBR1, SRRM3, TTBK1, SNAP91, SHC3, HRH3, DLG4, RASD2, PNMA8B, SMIM10L2A,
OLFM1, ARNT2, SOWAHA, NMNAT2, DUSP8, GABBR2, NELL2, PRKCG, RUSC2, PTPN5, KCNK4, SNAP25, PNMA3, MTURN, ABCA2, NAPB, ATP6V0A1, PITPNM3, GALNT17, MGAT5B, RIMS4, GRIN2B, FXYD6, PGBD5, LY6H
